UPF1 (UPF1 RNA helicase and ATPase)
Homo sapiens, ChIP-Atlas target genes

Method: ChIP-seq peaks within 1 kb of the transcription start site, averaged over public experiments; at most 1,000 genes are listed

Genes ranked by mean peak score (469):
TBX4, BCAS4, ATXN7, MTRNR2L2, TRPM7, NTNG1, PAXBP1, ZNF217, MTRNR2L8, SULF2, MAST2, ONECUT1, SLC25A10, TRIM33, TMOD2, LYSMD2, TBX2, MAPK6, EMILIN2, ADAM23, MTSS1, KCND3, ACHE, RP9, LARP4B,
ZCCHC14, WASF3, P3H3, KBTBD2, ALDH1A3, FAM117B, SLC41A2, MISP3, PTPRN2, POTEH, PIAS2, KATNAL2, EIF4H, QSOX2, LRFN4, HOXA13, CERS2, FOXF1, SCAMP4, RASSF5, ADAT3, ESYT2, SCN1B, PLEKHO1, SYT6,
MAPK8, HBQ1, PREX1, CPNE7, CHPT1, BAALC, AP5B1, USP10, KDM2A, CBARP, CA4, MED13L, SULT4A1, FAM20B, COTL1, FAM135B, DIP2A, CRTC1, GRM6, BPTF, ZNRF1, SCYL3, AKAP12, SMARCA4, CAMSAP1,
SNX30, TTC28, GMEB2, ZFPM2, HNRNPA2B1, CBX3, HEXD, ZDHHC18, TMEM65, CLEC2L, SETD1A, GJC1, ARFGEF2, GTF2I, REST, HDGF, GATAD2A, SPTBN4, MLYCD, DUX4, ADARB1, SMARCD2, IGFBP2, HIC2, EMILIN3,
CASTOR2, AGAP3, UAP1L1, PRKAR2B, NDRG4, CNNM4, NECAB2, GDF10, EHMT1, TPTE, PWWP3A, NADK, SATB1, LCOR, BRI3BP, ANKRD29, GLDN, ANKS1B, PRKCA, HECTD2, APOB, SPNS2, SETD5, RGS22, PYGO1,
IQSEC1, SYT12, SCRT1, RAB11FIP5, KLHL23, PEDS1-UBE2V1, PEDS1, NCK2, IGF1R, FBRSL1, DLGAP3, BCL7B, ZNF469, CABP7, CPEB1, INTS15, TOP6BL, RBM17, PRKCB, ITPRID2, NUP210, CKB, SLC35F4, NACC1, FN3K,
RNF208, RAB6A, MYRIP, KTN1, SYT15, LOC102724488, VAV2, TBL1XR1, LMNB2, IER5, CTXND1, BARX1, AMIGO1, TMEM151B, TCFL5, METRNL, KLHL36, KCNC3, CSNK1G2, CDYL2, TNPO1, HCN4, SLC9A3, UBTD2, SLC44A1,
RGS9BP, LOC389895, FAM163B, CORO2A, BCL3, SLC25A1, KCMF1, ZHX3, VANGL1, TIPE3, STX16, MAP3K2, CNNM3, TFCP2L1, SARM1, METTL24, MAFK, GRAMD4, CDH24, CADPS, CACNG4, PPM1A, MARCHF9, LRP3, FRRS1L,
EN1, ARHGEF4, ZNF521, DENND11, ZNF777, UBE2E3, SUSD6, SLC52A2, PITPNM3, OGFRL1, ODC1, NOTUM, IQSEC3, FST, FRAT2, FBXL6, ADAMTS2, LYSET, TEX9, RFX7, NOL4L, MOAP1, KMT2A, DNM1, CIZ1,
CDC34, CASKIN1, SEC24B, PPP1R9A, PIK3CB, PAH, DPP10, ASCL1, TMEFF1, RGPD3, NELFB, MTUS2, KLHL35, GP1BB, EPB41L4B, TMEM132B, PLPP2, DGKZ, C17orf58, PHLPP1, MAP6, GALNT7, VPS37D, SFRP1, PTP4A3,
PRR35, NUDT4, MYO1C, DISP2, CORO1A, AP2A2, ZNF398, SCTR, SCGB3A1, NR1D2, PALS2, TUB, TANC2, SBK1, RASL12, MARCHF11, GREM1, DENND6B, BICC1, AXIN2, TMCC2, PRICKLE1, DUSP2, CLIP4, UTS2R,
SLC7A10, NAPRT, EN2, YTHDF1, VAV3, RHBDL1, N4BP3, LHFPL4, JADE1, HAGH, FAHD1, CREBBP, COLGALT2, RFLNA, IL17D, GPRIN2, CAMTA1, SHISA7, RGPD6, PACS2, NOM1, NFIX, BRF1, ZNF48, SPIRE2,
FSTL4, FLT4, F8A3, F8A2, F8A1, SLC6A1, RUNX2, PROK2, GPR25, F8, CAMK2B, TCF3, SLC18A2, KLF16, JDP2, APCDD1, MAPK9, HEG1, ARHGAP39, HCN2, ZNF746, LRRN2, LGR6, GNAS, DUSP14,
PXDC1, MAP2K2, CMIP, TRIM7, SORBS3, GLTP, GALNT17, TFAP2B, PDZRN3, ONECUT3, DENND5B, RGPD1, TST, TBC1D10B, NAGLU, MYL11, MPST, MICALL1, KDM7A, FAM20A, DOK4, C1QL1, BEND7, TCF7, TAFA5,
PPP1R12C, SLC71A2, FRMPD1, CSF1, COL9A3, BHLHA9, ZNF282, TMEM130, DICER1, RAB11FIP3, LIMD2, KDM4B, FLRT1, WNK2, ST8SIA6, SOX11, RELA, RASGEF1C, LZTS2, KCNK10, GPR150, FOXO1, DCHS1, UBE2I, RNF169,
MBTPS1, ZEB1, TMEM179, SFRP5, RABL6, HSD11B2, ADAMTS17, TNRC6A, SYNM, DENND2A, CAPN15, ASPHD2, IL13, HOXD1, GRIN1, SOX18, ISM1, TMEM151A, SLC35F3, LRRC38, PHACTR3, PTPN3, NPTXR, FGF18, CYRIB,
BNC1, TACC2, NPEPL1, FAM217A, TEX56P, RNF157, ADAMTS18, SMAD2, PLXNA3, GDF1, CHRDL2, CERS1, KCNH2, ZNF592, WNT7A, KLF15, E2F1, CABLES1, ZMYND19, TOX2, MEX3B, DLGAP2, CELSR1, CDHR2, ZFHX3,
SAMD4B, NANOS1, MIF4GD, KCNK9, INPP5A, FBLN2, EFNA2, GSDME, FAM78A, RBPMS2, NKAIN4, MIDEAS, ADCYAP1R1, GUCY2D, FOXN4, SELENOO, PACS1, ANO1, SERP2, SLC1A6, GPR68, NPAS2, NKX1-1, DGKI, CYS1,
LOC102724560, CBS, RBMXL2, FOXK1, ZSCAN1, IGFBPL1, TRIM71, TBX21, SLC37A1, NEFH, KIFC3, RYK, SEMA4D, CELF2, PTPRT, WHAMM, CPT1A, PCBP2, ZNF268
